# negative regulation of respiratory gaseous exchange

Organism: Mus musculus
Source: Gene Ontology annotations
Aspect: biological process
Evidence codes: ISO sequence orthology

Any process that stops, prevents or reduces the frequency, rate or extent of respiratory gaseous exchange.

Genes annotated directly (1):
- Mecp2 (methyl CpG binding protein 2): involved in, ISO

Identifier: GO:1903941
Synonyms: down regulation of respiratory gaseous exchange; down-regulation of respiratory gaseous exchange; downregulation of respiratory gaseous exchange
Parent terms: is a regulation of respiratory gaseous exchange; is a negative regulation of multicellular organismal process
Regulates: negatively regulates respiratory gaseous exchange by respiratory system
